Organism: Homo sapiens
Source: Probes & Drugs

Targets (6):
- AKT1 (AKT serine/threonine kinase 1): biochemical pActivity 7.89; cellular pActivity 8.84
- AKT2 (AKT serine/threonine kinase 2): biochemical pActivity 7.18
- AKT3 (AKT serine/threonine kinase 3): biochemical pActivity 7.24
- CYP2C9 (cytochrome P450 family 2 subfamily C member 9): biochemical pActivity 6.0
- KCNH2 (potassium voltage-gated channel subfamily H member 2): biochemical pActivity 5.28; cellular pActivity 5.28
- ROCK2 (Rho associated coiled-coil containing protein kinase 2): biochemical pActivity 7.01

Compound: PD119837
